H3-7 (Homo sapiens): relations recorded in curated interaction databases

H3-7 interacts with ABCB11 (BioGRID) [PMID 30021884]; ADGB (BioGRID) [PMID 30021884]; AGPAT1 (BioGRID) [PMID 33961781]; AIPL1 (BioGRID) [PMID 33961781]; ANXA9 (BioGRID) [PMID 33961781]; APLF (IntAct/BioGRID) [PMID 26186194, 28514442, 33961781]; ATAD5 (BioGRID) [PMID 30021884]; BICD2 (BioGRID) [PMID 30021884]; C18orf21 (BioGRID) [PMID 33961781]; C1orf174 (BioGRID) [PMID 33961781]; CBX6 (BioGRID) [PMID 33961781]; CCNF (BioGRID) [PMID 36114006]; CCNYL1 (IntAct/BioGRID) [PMID 28514442, 33961781]; CCR1 (BioGRID) [PMID 33961781]; CDK15 (IntAct/BioGRID) [PMID 28514442, 33961781]; CDKL1 (BioGRID) [PMID 30021884]; CDX1 (IntAct/BioGRID) [PMID 28514442, 33961781]; CENPA (IntAct/BioGRID) [PMID 28514442, 33961781]; CENPQ (IntAct/BioGRID) [PMID 26496610]; COX6B1 (IntAct/BioGRID) [PMID 28514442, 33961781]; CXorf66 (BioGRID) [PMID 33961781]; DIAPH1 (BioGRID) [PMID 30021884]; DRD3 (BioGRID) [PMID 33961781]; DUSP4 (BioGRID) [PMID 33961781]; E2F4 (BioGRID) [PMID 35253629].
H3-7 interacts with ELOVL1 (BioGRID) [PMID 33961781]; EMX2 (BioGRID) [PMID 33961781]; FANCD2 (BioGRID) [PMID 31180492]; FMNL3 (BioGRID) [PMID 30021884]; FOXE3 (BioGRID) [PMID 33961781]; FTSJ3 (BioGRID) [PMID 30021884]; GOLGA7 (BioGRID) [PMID 33961781]; GOT1 (BioGRID) [PMID 33961781]; GUCY1A1 (BioGRID) [PMID 33961781]; H1-1 (BioGRID) [PMID 30021884]; H1-2 (BioGRID) [PMID 30021884]; H1-3 (BioGRID) [PMID 30021884]; H1-4 (BioGRID) [PMID 30021884]; H1-5 (BioGRID) [PMID 30021884]; H2AB2 (BioGRID) [PMID 33961781]; H2AB3 (BioGRID) [PMID 33961781]; H2AC11 (BioGRID) [PMID 33961781]; H2AC12 (BioGRID) [PMID 30021884]; H2AC13 (BioGRID) [PMID 33961781]; H2AC14 (BioGRID) [PMID 30021884]; H2AC15 (BioGRID) [PMID 33961781]; H2AC16 (BioGRID) [PMID 33961781]; H2AC17 (BioGRID) [PMID 33961781]; H2AC20 (BioGRID) [PMID 30021884, 33961781]; H2AC21 (BioGRID) [PMID 30021884].
H3-7 interacts with H2AC4 (BioGRID) [PMID 30021884, 33961781]; H2AC8 (BioGRID) [PMID 30021884, 33961781]; H2AX (IntAct/BioGRID) [PMID 28514442, 33961781]; H2BC1 (BioGRID) [PMID 33961781]; H2BC10 (BioGRID) [PMID 33961781]; H2BC12L (BioGRID) [PMID 30021884]; H2BC13 (BioGRID) [PMID 30021884]; H2BC14 (BioGRID) [PMID 30021884]; H2BC21 (BioGRID) [PMID 30021884]; H2BC4 (BioGRID) [PMID 33961781]; H2BC5 (BioGRID) [PMID 30021884]; H2BC6 (BioGRID) [PMID 33961781]; H2BC7 (BioGRID) [PMID 33961781]; H2BC8 (BioGRID) [PMID 33961781]; H2BC9 (BioGRID) [PMID 30021884]; H3-3A (BioGRID) [PMID 33961781]; H3-3B (BioGRID) [PMID 33961781]; H3C1 (IntAct/BioGRID) [PMID 28514442, 33961781]; H3C10 (IntAct/BioGRID) [PMID 28514442, 33961781]; H3C11 (IntAct/BioGRID) [PMID 28514442, 33961781]; H3C12 (IntAct/BioGRID) [PMID 28514442, 33961781]; H3C2 (IntAct/BioGRID) [PMID 28514442, 33961781]; H3C3 (IntAct/BioGRID) [PMID 28514442, 33961781]; H3C4 (IntAct/BioGRID) [PMID 28514442, 33961781]; H3C6 (IntAct/BioGRID) [PMID 28514442, 33961781].
H3-7 interacts with H3C7 (IntAct/BioGRID) [PMID 28514442, 33961781]; H3C8 (IntAct/BioGRID) [PMID 28514442, 33961781]; H4C1 (BioGRID) [PMID 30021884, 33961781]; H4C11 (BioGRID) [PMID 30021884, 33961781]; H4C12 (BioGRID) [PMID 30021884, 33961781]; H4C13 (BioGRID) [PMID 30021884, 33961781]; H4C14 (BioGRID) [PMID 30021884, 33961781]; H4C15 (BioGRID) [PMID 30021884, 33961781]; H4C16 (BioGRID) [PMID 30021884, 33961781]; H4C2 (BioGRID) [PMID 30021884, 33961781]; H4C3 (BioGRID) [PMID 30021884, 33961781]; H4C4 (BioGRID) [PMID 30021884, 33961781]; H4C5 (BioGRID) [PMID 30021884, 33961781]; H4C6 (BioGRID) [PMID 30021884, 33961781]; H4C7 (BioGRID) [PMID 30021884]; H4C8 (BioGRID) [PMID 30021884, 33961781]; H4C9 (BioGRID) [PMID 30021884, 33961781]; HCN1 (BioGRID) [PMID 33961781]; HDGFL2 (BioGRID) [PMID 33961781]; HERC3 (IntAct/BioGRID) [PMID 28514442, 33961781]; HMGA1 (BioGRID) [PMID 30021884]; HMGA2 (BioGRID) [PMID 33961781]; HMGN1 (BioGRID) [PMID 33961781]; HMGN2 (BioGRID) [PMID 30021884]; HMGN4 (BioGRID) [PMID 33961781].
H3-7 interacts with HSD3B2 (IntAct/BioGRID) [PMID 28514442, 33961781]; HSPA7 (BioGRID) [PMID 30021884]; HSPA8 (IntAct/BioGRID) [PMID 28514442, 33961781]; IQUB (BioGRID) [PMID 33961781]; KLHL20 (BioGRID) [PMID 33961781]; LACC1 (IntAct/BioGRID) [PMID 26186194, 28514442, 33961781]; LAIR1 (BioGRID) [PMID 33961781]; LAMA2 (BioGRID) [PMID 30021884]; LATS1 (BioGRID) [PMID 35941108]; LGALS9 (BioGRID) [PMID 31995728]; LOXL2 (BioGRID) [PMID 31409639]; LRBA (BioGRID) [PMID 30021884]; MACROD1 (IntAct/BioGRID) [PMID 28514442, 33961781]; MACROH2A2 (IntAct/BioGRID) [PMID 28514442, 33961781]; MAST2 (BioGRID) [PMID 30021884]; MBNL1 (BioGRID) [PMID 33961781]; MCM2 (BioGRID) [PMID 25963833]; MCM5 (BioGRID) [PMID 33961781]; MRPS9 (BioGRID) [PMID 30021884]; MT-CO2 (BioGRID) [PMID 30021884]; MTRFR (BioGRID) [PMID 33961781]; MYC (BioGRID) [PMID 29467282, 36424410]; NASP (IntAct/BioGRID) [PMID 28514442, 33961781]; NDN (BioGRID) [PMID 32529326]; NOP2 (BioGRID) [PMID 30021884].
H3-7 interacts with P2RY8 (IntAct/BioGRID) [PMID 26186194, 28514442, 33961781]; PHF11 (BioGRID) [PMID 33961781]; PIGT (BioGRID) [PMID 33961781]; PLD5 (BioGRID) [PMID 33961781]; PPM1B (BioGRID) [PMID 33961781]; PPP2R2B (BioGRID) [PMID 33961781]; PTDSS1 (BioGRID) [PMID 33961781]; RAB39B (BioGRID) [PMID 33961781]; RRP7A (IntAct/BioGRID) [PMID 26186194, 28514442, 33961781]; RRS1 (BioGRID) [PMID 30021884]; RTN1 (BioGRID) [PMID 33961781]; SARAF (BioGRID) [PMID 33961781]; SDC2 (BioGRID) [PMID 33961781]; SGO2 (IntAct/BioGRID) [PMID 26186194, 28514442, 33961781]; SIRT6 (BioGRID) [PMID 33961781]; SLC16A11 (IntAct) [PMID 28666119]; SLC6A20 (BioGRID) [PMID 33961781]; SLITRK3 (BioGRID) [PMID 30021884]; SRFBP1 (BioGRID) [PMID 33961781]; SSH1 (BioGRID) [PMID 33961781]; SSUH2 (BioGRID) [PMID 33961781]; STX17 (BioGRID) [PMID 33961781]; SUV39H1 (BioGRID) [PMID 33961781]; TECTB (BioGRID) [PMID 33961781]; TMEM184B (BioGRID) [PMID 33961781].
H3-7 interacts with TOMM20 (BioGRID) [PMID 33961781]; TRIM37 (BioGRID) [PMID 33194618]; TSSK4 (BioGRID) [PMID 33961781]; URM1 (BioGRID) [PMID 33961781]; WDR76 (IntAct/BioGRID) [PMID 28514442]; ZC3HC1 (BioGRID) [PMID 33961781]; ZNF428 (IntAct/BioGRID) [PMID 28514442, 33961781]; ZRANB3 (BioGRID) [PMID 30021884].